Familial Exudative Vitreoretinopathy
Homo sapiens, DisGeNET, all sources

UMLS: C0339539
Class: Congenital Abnormality

Score 0.3 or more (5):
- LRP5 (LDL receptor related protein 5)
- RCBTB1 (RCC1 and BTB domain containing protein 1)
- ZNF408 (zinc finger protein 408)
- CTNNB1 (catenin beta 1)
- ABCA4 (ATP binding cassette subfamily A member 4)

Score 0.1 to 0.3 (4):
- FZD4 (frizzled class receptor 4)
- TSPAN12 (tetraspanin 12)
- NDP (norrin cystine knot growth factor NDP)
- PRSS23 (serine protease 23)

Score below 0.1, mostly text-mined (10):
KIF11, FZD5, FZD1, JAG1, ILK, MAOA, PLXNA2, OPN1LW, VEGFA, STK39
